Organism: Homo sapiens
Source: miEAA, GO Annotations indirect mature

microRNAs (195):
hsa-miR-1-3p, hsa-miR-103a-3p, hsa-miR-103b, hsa-miR-106b-5p, hsa-miR-1178-3p, hsa-miR-1183, hsa-miR-1226-3p, hsa-miR-1229-3p, hsa-miR-1236-3p, hsa-miR-1249-5p, hsa-miR-1251-5p, hsa-miR-1252-5p, hsa-miR-1262, hsa-miR-1275, hsa-miR-128-1-5p, hsa-miR-128-2-5p, hsa-miR-1287-3p, hsa-miR-129-5p, hsa-miR-1303, hsa-miR-1321, hsa-miR-140-3p, hsa-miR-146a-5p, hsa-miR-147a, hsa-miR-148b-3p, hsa-miR-149-3p,
hsa-miR-15a-5p, hsa-miR-15b-5p, hsa-miR-16-5p, hsa-miR-188-5p, hsa-miR-1915-5p, hsa-miR-192-3p, hsa-miR-195-5p, hsa-miR-19b-3p, hsa-miR-214-3p, hsa-miR-218-5p, hsa-miR-221-3p, hsa-miR-224-5p, hsa-miR-30a-5p, hsa-miR-30b-5p, hsa-miR-31-5p, hsa-miR-3148, hsa-miR-3150b-3p, hsa-miR-3184-5p, hsa-miR-324-3p, hsa-miR-329-3p, hsa-miR-331-3p, hsa-miR-335-3p, hsa-miR-34a-5p, hsa-miR-3606-3p, hsa-miR-3619-5p,
hsa-miR-362-3p, hsa-miR-3665, hsa-miR-3688-3p, hsa-miR-3688-5p, hsa-miR-376a-3p, hsa-miR-376b-3p, hsa-miR-3911, hsa-miR-3919, hsa-miR-3941, hsa-miR-423-3p, hsa-miR-423-5p, hsa-miR-424-5p, hsa-miR-4252, hsa-miR-4255, hsa-miR-4293, hsa-miR-4311, hsa-miR-4325, hsa-miR-4329, hsa-miR-4447, hsa-miR-4472, hsa-miR-4494, hsa-miR-4499, hsa-miR-4510, hsa-miR-452-3p, hsa-miR-4524a-5p,
hsa-miR-4524b-5p, hsa-miR-4525, hsa-miR-4533, hsa-miR-4651, hsa-miR-4665-5p, hsa-miR-4672, hsa-miR-4690-5p, hsa-miR-4701-3p, hsa-miR-4701-5p, hsa-miR-4722-5p, hsa-miR-4723-5p, hsa-miR-4728-5p, hsa-miR-4735-5p, hsa-miR-4739, hsa-miR-4742-3p, hsa-miR-4747-5p, hsa-miR-4756-5p, hsa-miR-4760-5p, hsa-miR-4775, hsa-miR-4779, hsa-miR-4780, hsa-miR-4784, hsa-miR-4789-3p, hsa-miR-484, hsa-miR-488-3p,
hsa-miR-496, hsa-miR-497-5p, hsa-miR-5010-5p, hsa-miR-503-5p, hsa-miR-510-3p, hsa-miR-513a-3p, hsa-miR-513c-3p, hsa-miR-515-5p, hsa-miR-5189-3p, hsa-miR-5196-5p, hsa-miR-519d-5p, hsa-miR-519e-5p, hsa-miR-526b-5p, hsa-miR-532-3p, hsa-miR-541-3p, hsa-miR-542-3p, hsa-miR-548az-5p, hsa-miR-548l, hsa-miR-548t-5p, hsa-miR-5681a, hsa-miR-5684, hsa-miR-5695, hsa-miR-5698, hsa-miR-576-3p, hsa-miR-588,
hsa-miR-596, hsa-miR-603, hsa-miR-608, hsa-miR-6089, hsa-miR-6090, hsa-miR-6124, hsa-miR-6127, hsa-miR-6129, hsa-miR-6130, hsa-miR-6133, hsa-miR-615-3p, hsa-miR-6165, hsa-miR-623, hsa-miR-625-5p, hsa-miR-642a-3p, hsa-miR-642b-3p, hsa-miR-644a, hsa-miR-646, hsa-miR-651-3p, hsa-miR-654-5p, hsa-miR-656-5p, hsa-miR-661, hsa-miR-665, hsa-miR-6715b-3p, hsa-miR-6736-5p,
hsa-miR-6742-3p, hsa-miR-6748-5p, hsa-miR-6750-5p, hsa-miR-6756-5p, hsa-miR-6758-5p, hsa-miR-6766-5p, hsa-miR-6768-5p, hsa-miR-6769a-5p, hsa-miR-6769b-5p, hsa-miR-6776-5p, hsa-miR-6780a-3p, hsa-miR-6780b-3p, hsa-miR-6781-5p, hsa-miR-6782-5p, hsa-miR-6784-5p, hsa-miR-6785-5p, hsa-miR-6797-5p, hsa-miR-6809-5p, hsa-miR-6815-5p, hsa-miR-6822-5p, hsa-miR-6825-5p, hsa-miR-6838-5p, hsa-miR-6856-5p, hsa-miR-6857-3p, hsa-miR-6865-5p,
hsa-miR-6866-3p, hsa-miR-6869-5p, hsa-miR-6870-5p, hsa-miR-6881-3p, hsa-miR-6883-5p, hsa-miR-6885-3p, hsa-miR-7106-5p, hsa-miR-7111-5p, hsa-miR-744-5p, hsa-miR-761, hsa-miR-765, hsa-miR-7703, hsa-miR-8061, hsa-miR-8485, hsa-miR-877-3p, hsa-miR-92a-2-5p, hsa-miR-92a-3p, hsa-miR-92b-3p, hsa-miR-93-5p, hsa-miR-99a-5p

microRNA set: AP-2 adaptor complex (GO:0030122)
